Organism: Drosophila melanogaster
Source: FlyBase phenotype annotations (phenotypic class, or the anatomical structure affected)

Genes whose perturbation gives this phenotype (1):
- exd (extradenticle): exd<1> PMID:11180834

Further genes annotated to more specific terms (2):
- Dr (Drop)
- so (sine oculis)

Phenotype: supraesophageal embryonic fiber tract founder cluster
Embryonic fiber tract founder cluster located in the supraesophageal ganglion.
Identifier: FBbt:00001606
Parent terms: is a embryonic fiber tract founder cluster; part of embryonic supraesophageal neuromere
Child terms with annotated genes: protocerebral embryonic fiber tract founder cluster (1); deutero/tritocerebral embryonic fiber tract founder cluster (2)
